Organism: Homo sapiens
Source: Rat Genome Database disease ontology annotations
Evidence codes: IAGP association of genotype and phenotype

Genes annotated directly (1):
- SRC (SRC proto-oncogene, non-receptor tyrosine kinase): IAGP from OMIM; IAGP from ClinVar PMID:25741868

Disease: Thrombocytopenia 6
An autosomal dominant hematologic disorder characterized by increased bleeding episodes due to reduced platelet count and abnormal platelet morphology resulting from defective megakaryopoiesis. (OMIM)
Identifier: DOID:9005009
Synonyms: autosomal dominant thrombocytopenia-6; THC6
Parent terms: is a thrombocytopenia
